GO term: regulation of testosterone secretion
Species: Gallus gallus
Database: Gene Ontology annotations
Description: Any process that modulates the frequency, rate or extent of testosterone secretion.
Identifier: GO:2000843
Parent terms: is a regulation of lipid transport; is a regulation of hormone secretion
Regulates: regulates testosterone secretion
Aspect: biological process
Evidence codes: IMP mutant phenotype

Genes annotated directly (1):
- GNRH1 (gonadotropin releasing hormone 1): involved in, IMP PMID:1564423
